Set: presumptive midbrain
Species: Danio rerio
Database: FishEnrichr library Anatomy GeneRIF
Set type: genes linked to the term through PubMed papers that mention both

Genes (15):
znf703, cyp26b1, meis1b, fzd7b, nr2e3, slit1a, znf503, mycn, cyp26c1, foxp2, nr2e1, lef1, sfrp1a, nlk2, robo2
